microRNA set: GO0043388 positive regulation of dna binding
Species: Homo sapiens
Database: miEAA, miRWalk GO mature

microRNAs (74):
hsa-let-7b-5p, hsa-let-7e-5p, hsa-let-7g-5p, hsa-let-7i, hsa-let-7i-5p, hsa-miR-1-3p, hsa-miR-100-5p, hsa-miR-1226-3p, hsa-miR-125b-5p, hsa-miR-1301-3p, hsa-miR-130b-5p, hsa-miR-135a-5p, hsa-miR-140-5p, hsa-miR-141-3p, hsa-miR-146a-5p, hsa-miR-148a-3p, hsa-miR-148b-3p, hsa-miR-149-5p, hsa-miR-150-5p, hsa-miR-155-5p, hsa-miR-16-5p, hsa-miR-17-5p, hsa-miR-181a-5p, hsa-miR-181b-5p, hsa-miR-181d-5p,
hsa-miR-182-5p, hsa-miR-186-5p, hsa-miR-18a-3p, hsa-miR-193b-3p, hsa-miR-194-5p, hsa-miR-195-5p, hsa-miR-196a-5p, hsa-miR-199b-5p, hsa-miR-200b-3p, hsa-miR-200c-3p, hsa-miR-21-5p, hsa-miR-2110, hsa-miR-22-3p, hsa-miR-221-3p, hsa-miR-222-3p, hsa-miR-23a-3p, hsa-miR-23b-3p, hsa-miR-24-3p, hsa-miR-25-3p, hsa-miR-26b-5p, hsa-miR-27a-3p, hsa-miR-296-3p, hsa-miR-30a-3p, hsa-miR-30c-5p, hsa-miR-320a-3p,
hsa-miR-328-3p, hsa-miR-335-5p, hsa-miR-33a-5p, hsa-miR-340-5p, hsa-miR-342-5p, hsa-miR-34a-5p, hsa-miR-361-5p, hsa-miR-374a-5p, hsa-miR-375-3p, hsa-miR-429, hsa-miR-455-3p, hsa-miR-484, hsa-miR-524-5p, hsa-miR-590-3p, hsa-miR-615-3p, hsa-miR-652-3p, hsa-miR-744-5p, hsa-miR-877-3p, hsa-miR-9-5p, hsa-miR-92a-3p, hsa-miR-92b-3p, hsa-miR-98-5p, hsa-miR-99a-5p, hsa-miR-99b-5p
